# N-terminal peptidyl-glutamine acetylation

Organism: Mus musculus
Source: Gene Ontology annotations
Aspect: biological process
Evidence codes: ISO sequence orthology; ISS sequence or structural similarity

The acetylation of a glutamine residue in protein to form the N5-methyl-L-glutamine derivative. The occurrence of this modification has not been confirmed. Its annotation in sequence databases is either due to the misidentification of 2-pyrrolidone-5-carboxylic acid, or to inappropriate homolog comparisons when proteolytic modification is more probable.

Genes annotated directly (1):
- Naa20 (N(alpha)-acetyltransferase 20, NatB catalytic subunit): involved in, ISS; ISO

Identifier: GO:0017192
Parent terms: is a N-terminal protein amino acid acetylation
